# DPF1 (double PHD fingers 1)

Organism: Homo sapiens
Source: ChEA3 tissue library, osteoblast
Content: genes co-expressed with the factor in samples of this tissue

Co-expressed genes (300):
TOMM40, C19orf47, PKMYT1, ZNF724, POLR2E, TPM3, E2F1, FANCA, CHAF1B, CLN6, RNPS1, TFDP1, AUNIP, CLSPN, TCF19, PFN1, CDCA5, MCM10, RABL6, CCDC137, KIFC1, BUD13, CDC25A, WDR76, COTL1,
SART1, CDC45, AP1M1, SF3B4, ELAVL1, ATAD3A, ALYREF, THOP1, EIF5A, ACOT7, PDAP1, HNRNPAB, PAK4, TUBG1, NOC2L, GINS1, MFN2, DDIAS, MCM4, HAUS8, RECQL4, DGKZ, TONSL, TUBB6, CENPO,
CPNE2, PGAM5, SNRPA, RAD54L, XKR5, NAP1L4, CDK2, EBNA1BP2, EFHD2, STIL, DNMT1, UBE2M, SAE1, ORC1, SKA1, E2F2, SPDL1, TBC1D10B, LRWD1, DNAJC9, ABCF1, UHRF1, TEDC2, PRPF31, SHCBP1,
MYO19, GMPPB, TRAF2, SZRD1, HNRNPM, POLA2, POLD1, ATAD2, CDCA4, ACD, TUBA1C, PA2G4, WDR62, DCAF15, POLR2D, MRTO4, CORO1A, GTF2F1, ZWINT, DHODH, CEP128, GINS4, RAD51, CDC6, TRIP13,
RFT1, KNOP1, PPM1G, SPINDOC, INCENP, ASCC2, HNRNPL, TAGLN2, TRA2B, RNF126, SSRP1, HAUS5, MCM7, PRR11, KIF18B, FOSL1, H2AX, XRCC1, BOP1, FOXM1, PES1, HNRNPD, SGTA, RRM1, RRP1,
RBM42, NOC4L, WDHD1, MELK, EME1, DRAP1, CTU2, CHEK1, EXO1, CTB-50L17.10, BLM, JPT1, DTL, PDXP, MCM8, TCOF1, RMI2, USP10, ADISSP, PAICS, HAUS2, RBM38, AC004381.6, TRIM26, TEDC1,
PPP5C, PTMS, CFL1, MCM3, FEN1, MLF2, TACC3, RRM2, MYBL2, DBF4B, PUF60, NOP14, DEDD, CCNE2, NUP62, CCDC86, FARSA, SUV39H1, KIF22, IFRD2, NCAPH2, REEP4, CDK2AP2, ADRM1, RCC1,
MCM5, NLE1, GSTCD, HJURP, HARS1, RFWD3, DPM2, DMAC2, PAQR4, RALY, GRWD1, LIG1, MDH2, SSR2, RAB8A, ASF1B, RBL1, STEEP1, SF3A2, NCAPD3, NUDC, RRP12, TELO2, CDK16, CSTF2,
VARS1, SF3B2, RAD18, YBX1, XRCC2, TERF2, SRSF1, FANCD2, BRCA1, NSUN5, NUBP1, NCAPG, EPN1, CIP2A, GPRIN1, RELT, PRMT1, TDP1, DCPS, BRIP1, TUBB4B, CSK, SRSF7, FN3KRP, KIF15,
GALE, SMARCC1, C19orf48P, U2AF2, RAB1B, NASP, CDCA8, CDT1, PRR19, NUCLEOLIN, CLIC1, MAP3K11, SMPD4, SRSF2, CCNF, TSR1, STARD8, LMNB2, RPL7L1, FBXO43, SLC19A1, PPAN, AP1B1, DAXX, RAB35,
PTGES2, KIFC3, PYCR3, RASSF1, CKAP2L, CLPP, IMP4, PSRC1, KIF4A, PAF1, ZWILCH, PRPF19, NCAPH, DDX39A, MTFR2, TIMM50, PFAS, NUAK2, VDAC1, HMGA1, HELLS, CCT5, MRPL4, TOE1, ARHGDIA,
PSME3IP1, DAZAP1, JPT2, TYMS, POLA1, ZNF726, RPUSD1, KHSRP, GTSE1, DHFR, PRMT5, CDCA7, HNRNPA1, KIF18A, ERCC6L, MECR, CDC7, SPC24, PSMB2, CHAF1A, NR2C2AP, ARSI, CTNNBL1, TTF2, RRP9
